# NCIH526

Organism: Homo sapiens
Source: Harmonizome dataset DepMap CRISPR Gene Dependency
Set type: cell line
Association: gene-cell line associations by sensitivity of cell line to gene knockdown
Measurement: relative cell proliferation

Small Cell Lung Cancer cell line (Cancer Dependency Map)

Genes (596):
HMX3, POU2F3, HMX2, POU2AF2, KCNJ1, IDE, PRKCG, ANGPTL1, OR6M1, TLCD5, ARHGAP20, KIF3B, ASCL2, NIBAN1, SWT1, FCRLA, VSIG8, CFAP141, SLAMF7, CXXC5, POU2AF3, BRINP2, APOA4, CFAP68, PSG9,
KCNJ10, GPR26, MNMIP1, SEC14L6, TCHHL1, RNF115, TMPRSS5, CYP1A2, ITLN2, NECTIN4, DPT, RXRG, KIR2DL1, RGL1, MFRP, CFAP65, NTM, NPHS2, TBCEL, CLDN25, MYL12B, ZDHHC16, CGN, ZNF577, NNMT,
GOLGA7B, ECM1, DRC12, SLC26A8, APOBR, MPZL3, UGT2B7, BLCAP, NCF2, FREM1, SPTBN1, DRC9, DNAJC5G, MEX3B, PAPPA2, TRIM29, B3GALT5, RNASEL, KRT79, RXFP4, PHF21B, TNNT3, ST6GALNAC4, ZBTB16, SOX4,
RCSD1, ZNF836, VASH1, TRMT1L, OXGR1, ADAMTS8, TPM3, DRD2, DCST2, ANXA9, GATAD2B, PRDM11, SPATA46, CHST1, FLNA, CC2D1A, CXCR5, PYGO2, BPIFB3, HDLBP, LATS2, PCDHGA11, CORO2A, TCEAL9, MGST3,
UBASH3B, CTXN3, GABPB2, EXPH5, WDFY3, SV2A, MVP, ST14, S100A4, EFCAB9, PCDHA5, TRIP6, SIK2, KIAA0319L, ATG4B, KRT18, DENND11, PLXNA1, BACE1, S100A13, IFNA6, MYCN, HOXA7, NOS1AP, LIMK2,
PCDH8, METTL25B, NTSR2, CD9, C1QTNF3, TECTA, PANX3, ZNF775, PIAS3, NUP37, EFNA4, OR8D4, SLAMF8, PCDHA11, TMOD4, JHY, GYG1, ADAM30, LCE6A, KAZN, EMP2, SETD7, CFAP126, RNF146, ASPSCR1,
PRSS36, ENTREP3, ST8SIA2, SNX19, GPR161, PGLYRP3, CPPED1, ASB11, BARX2, C1QC, SELENBP1, FABP12, UGT2A3, IMPDH1, FLAD1, DDR2, MAF1, DPEP1, BPIFB1, PRLHR, C2CD4D, AQP8, CTIF, MUC6, NHLH1,
SLC17A9, TUFT1, BET1L, PLSCR2, BTG1, THYN1, CACNG8, FBXO16, CTRB1, ZNF223, TIPE2, NCALD, ZNF648, TTYH2, BCAN, RSPO1, PDZK1, FHIP1A, HCLS1, SH3BP4, RSRC1, WSB2, ENOX1, LRRC61, ABCB9,
GRIK4, HTR3B, ADD1, VANGL2, HYAL1, MYO1H, FLG2, MUC16, PKD2L2, HORMAD1, TCL1A, SNX30, MAB21L2, ATP2B4, NECTIN1, OR13F1, ERMAP, COL8A2, PRR30, STIM1, SLAMF9, LAMA2, UBLCP1, S100A11, PCDHB12,
SH3RF2, CDK5RAP2, SLC36A4, MUC21, PSG8, BLZF1, EDEM3, KCNE1, TULP1, UNK, SDC1, GPR52, S100A1, ADAMTSL4, HDGF, KIAA1614, HOXC8, SYT8, HSPA12A, PLEKHA8, TPM2, APLP2, PRSS50, BRSK2, PCDHGB4,
UPK2, LAIR2, C1QTNF5, ARMH3, GBA1, GFI1B, EPSTI1, DENND10, MCC, APOF, PARP10, PCDHA2, ANKRD35, MYL6B, ZNF691, EPHB3, OR10G9, CACNG1, SLC10A6, UBE2Q1, LRRC15, CCDC181, ADAD1, GDPGP1, APOM,
CHST13, CYP11A1, GCKR, NR1I3, DAB2IP, LRRTM2, NOTCH2, TLE2, ZNF155, ZMIZ2, HMGN3, HOATZ, MYLK2, HLA-C, SLC25A2, FFAR1, STYXL2, ZNF862, KCTD9, FOXM1, OAZ3, PTPRN, PLG, XAGE2, LGALS9C,
CDON, ABCC5, KRT7, DNAJB8, CRHR1, ARSI, CALCB, PRG4, MRGPRE, RARRES2, S100A6, ACADSB, SEMA5B, SEC16B, CHPF2, GJA5, CCR4, BSX, HOXD9, EMILIN1, GRIA1, NIT1, DNAH3, PKLR, PCDHGA5,
YIF1B, AP5S1, LAMC2, ZSCAN2, IFT22, SH2D1B, BCO2, STING1, C20orf202, PLAC8, ZNF284, FAM91A1, PCDHB4, MACF1, AADAC, FMO1, PELI2, E2F1, TCP10L, TMEM229B, SUCLG2, TEX101, TP53I11, MFAP3L, DUSP12,
MFSD2A, MTMR11, SLC5A6, GALNT18, RIMS3, SUSD2, COL1A1, MYB, IHH, CHMP4A, CRIM1, OLFML3, KRTAP10-3, THBS3, CHRNA9, IQCF1, AKR1D1, NOL4L, WDR86, ASB4, KRT78, NGFR, MAVS, FAM180A, GPAT4,
NUP210, RNF152, CASR, PADI1, PCDHGB2, ILKAP, ZMIZ1, NT5C3B, SNED1, STX11, HCAR1, SPRR3, ZFP69, TANC1, SEC24C, IFT122, JARID2, GDE1, AGO1, ZNF619, PLA2G4E, LRRC10, WDR59, MYO18A, AOC1,
SLC26A1, CLEC2L, SUSD6, ASPM, TNIP2, CLDN6, COX8C, TMEM40, PRDX3, PSORS1C1, DDX25, ETFDH, FAM222A, SLC4A5, TXNDC15, ESPNL, CTRB2, CDKN1A, RNF2, PARP14, PSG6, KSR2, ZSWIM5, WEE2, DRC5,
ELMOD2, HNRNPA0, TMEM87A, ETNPPL, IVNS1ABP, SLC35G3, SLC35F6, ZFYVE28, TSC22D3, TDRD5, LGALS4, RGS8, ZG16, EIF2A, CLK2, CFAP100, CD3G, CAPN6, DCDC2, CEP89, TSPYL6, KCNB1, BCL9L, SLC25A29, DRD4,
CTSK, ATP2A1, KIR3DL2, MBD3, ACOT11, FUT6, FCER1A, LYRM9, DCTPP1, ZBTB21, SLC60A2, CDKN2D, C1orf54, AFAP1L1, CHRM5, RTL10, PRUNE1, USP11, SPEF1, PRRT4, ZNF536, TPM4, OR4S1, LYSMD1, PRR9,
ZNF444, UCN, MTCP1, PCSK7, MRC2, TNRC6A, NES, IFNLR1, SYCN, PCDH10, PODN, GCSH, SERPINA3, GFUS, SUOX, SNX8, LITAF, KATNAL1, JMJD7, ENTPD3, CRYGN, APOA1, TNP2, TEX14, PCDH12,
ZFHX2, SEC23B, CLDN18, KCNN4, ZNF512, RAB13, SRA1, DOCK9, DUSP23, ARGFX, FGF2, ZNF655, ZNF784, IGF1R, TLR4, MYL11, CA4, MED15, CER1, RAB22A, HDDC3, JSRP1, CNMD, S100A12, BBS9,
UBE2R2, ADRA1D, KLC4, GRN, CEMIP, PSPN, SLC25A30, OGFR, TNS1, GLB1L, ZP1, TMEM200C, PCDHGA2, STON2, TRIM15, GLB1L3, TM4SF1, E2F3, WWP2, MYOZ2, C19orf12, AP5Z1, SIK1, DPRX, IRS2,
MATK, PHLDB1, RTKN, MRO, OTUD7B, UCN2, BRD7, CBLN3, ANKRD45, HOXB1, SPATA31A7, PPY, NXPE2, TOR1A, CFI, DMRTA2, ARMC9, DPY19L2, F12, NOD1, ZNF528, PALM3, TRIM54, PCDHB5, CCM2L,
SUN5, PROKR1, HS3ST4, COL15A1, IGF2BP3, LIPG, KCNJ11, SHISA5, EBF1, IGF2, GPA33, SHC1, ART1, TCN2, SAP25, SCGB3A2, AKAP8, SPINK14, ZNF853, KCTD20, PRSS1

Link: https://depmap.org/portal/cell_line/ACH-000767
